# negative regulation of Wnt signaling pathway

Organism: Xenopus laevis
Source: Gene Ontology annotations
Aspect: biological process
Evidence codes: IDA direct assay; IEA electronic annotation; IGI genetic interaction; IMP mutant phenotype; ISA sequence alignment; ISS sequence or structural similarity; TAS traceable author statement

Any process that stops, prevents, or reduces the frequency, rate or extent of the Wnt signaling pathway.

Genes annotated directly (19):
- notum.S (notum, palmitoleoyl-protein carboxylesterase S homeolog): acts upstream of or within, IDA PMID:25771893; IEA
- dkk1.S (dickkopf WNT signaling pathway inhibitor 1 S homeolog): acts upstream of or within, IDA PMID:11357136; IMP PMID:20823067; IEA
- sfrp5.L (secreted frizzled-related protein 5 L homeolog): acts upstream of or within, TAS PMID:12921742
- fgf9.S (fibroblast growth factor 9 S homeolog): acts upstream of or within, ISA PMID:16219985
- sox7.L (SRY-box 7 L homeolog): acts upstream of or within, IMP PMID:16193513
- dact1.L (dishevelled-binding antagonist of beta-catenin 1 L homeolog): acts upstream of or within, IDA PMID:11970895
- bighead.L (wnt agonist XB5848002 L homeolog): acts upstream of or within, IMP PMID:30209221 | involved in, IMP PMID:30209221
- apcdd1.L (adenomatosis polyposis coli down-regulated 1 L homeolog): acts upstream of or within, IDA PMID:20393562; IEA
- cer1.S (cerberus 1, DAN family BMP antagonist S homeolog): acts upstream of or within, IDA PMID:10067895; IGI with wnt8a.L PMID:12952900
- sfrp2.S (secreted frizzled-related protein 2 S homeolog): acts upstream of or within, TAS PMID:12921742
- nxn.S (nucleoredoxin S homeolog): acts upstream of or within, ISS
- zbtb33.S (zinc finger and BTB domain containing 33 S homeolog): acts upstream of or within, IGI with wnt11b.L PMID:15543138
- c1h12orf43.L (chromosome 1 C12orf43 homolog L homeolog): acts upstream of or within, IMP PMID:25157132
- mdfic.S (MyoD family inhibitor domain containing S homeolog): acts upstream of or within, IMP PMID:11238923
- wt1.S (WT1 transcription factor S homeolog): acts upstream of or within, IGI with wnt8a.L PMID:19549856; IGI with wnt3a.S PMID:19549856
- sox18.S (SRY-box 18 S homeolog): acts upstream of or within, IMP PMID:16193513
- sox17b.S (SRY (sex determining region Y)-box 17 beta, gene 1 S homeolog): acts upstream of or within, IGI with wnt8a.L PMID:10549281; IGI with sia1.L PMID:10549281
- notum.L (notum, palmitoleoyl-protein carboxylesterase L homeolog): acts upstream of or within, IDA PMID:25771893; IEA
- wt1.L (WT1 transcription factor L homeolog): acts upstream of or within, ISS

Genes annotated directly: acts upstream of or within, IEA (20):
- apc.S (adenomatous polyposis coli S homeolog)
- rnf43.L (ring finger protein 43 L homeolog)
- znrf3.L (zinc and ring finger 3 L homeolog)
- lzts2.S (leucine zipper, putative tumor suppressor 2 S homeolog)
- dkk2.S (dickkopf WNT signaling pathway inhibitor 2 S homeolog)
- trabd2b.L (Trab domain containing 2B L homeolog)
- lzts2.L (leucine zipper, putative tumor suppressor 2 L homeolog)
- apc.L (adenomatous polyposis coli L homeolog)
- nkd1.L (naked cuticle homolog 1 L homeolog)
- chd8.L (chromodomain helicase DNA binding protein 8 L homeolog)
- chd8.S (chromodomain helicase DNA binding protein 8 S homeolog)
- apcdd1.S (adenomatosis polyposis coli down-regulated 1 S homeolog)
- znrf3.S (zinc and ring finger 3 S homeolog)
- apc2.L (adenomatosis polyposis coli 2 L homeolog)
- dkk2.L (dickkopf WNT signaling pathway inhibitor 2 L homeolog)
- apcdd1l.S (adenomatosis polyposis coli down-regulated 1-like S homeolog)
- dkk3.S (dickkopf WNT signaling pathway inhibitor 3 S homeolog)
- rnf43.S (ring finger protein 43 S homeolog)
- trabd2b.S (Trab domain containing 2B S homeolog)
- dkk1.L (dickkopf WNT signaling pathway inhibitor 1 L homeolog)

Further genes annotated to more specific terms (27):
ctnnbip1.L axin1.L usp8.L vangl2.S wnt11.S sdhaf2.S axin2l.L sdhaf2.L ctnnbip1.S axin1.S axin2l.S amer2.S axin2.S wnt11b.L edil3.L axin2.L gsk3b.L sox17a.L lmbr1l.L frzb.L mak.L nphp3.L sox9.S nphp4.2.L frzb.S
vangl2.L sox3.S

Identifier: GO:0030178
Synonyms: down regulation of frizzled signaling pathway; down regulation of Wnt receptor signaling pathway; down-regulation of frizzled signaling pathway; down-regulation of Wnt receptor signaling pathway; downregulation of frizzled signaling pathway; downregulation of Wnt receptor signaling pathway
Parent terms: is a negative regulation of signal transduction; is a regulation of Wnt signaling pathway
Regulates: negatively regulates Wnt signaling pathway
Child terms with annotated genes: Wnt receptor catabolic process (2); negative regulation of canonical Wnt signaling pathway (29); negative regulation of non-canonical Wnt signaling pathway (2)
